Organism: Nakaseomyces glabratus CBS 138
Source: Gene Ontology annotations
Aspect: molecular function
Evidence codes: IEA electronic annotation

Genes annotated directly (1):
- AUT4: enables, IEA

Further genes annotated to more specific terms (5):
CAGL0E06468g, CYN1, CAGL0J01375g, CAGL0G03619g, CAN1

GO term: L-amino acid transmembrane transporter activity
Enables the transfer of an L-amino acid from one side of a membrane to the other. L-amino acids are the L-enantiomers of amino acids.
Identifier: GO:0015179
Parent terms: is a amino acid transmembrane transporter activity; is a carboxylic acid transmembrane transporter activity
Child terms with annotated genes: L-histidine transmembrane transporter activity (2); L-tyrosine transmembrane transporter activity (1); L-asparagine transmembrane transporter activity (1); L-cystine transmembrane transporter activity (1); L-isoleucine transmembrane transporter activity (1); L-lysine transmembrane transporter activity (3); L-serine transmembrane transporter activity (1); L-arginine transmembrane transporter activity (3)
